GO term: cerebellar cortex morphogenesis
Species: Macaca mulatta
Database: Gene Ontology annotations
Description: The process in which the anatomical structure of the cranial nerves are generated and organized. The cerebellar cortex is a thin mantle of gray matter that covers the surface of each cerebral hemisphere. It has a characteristic morphology with convolutions (gyri) and crevices (sulci) that have specific functions. Six layers of nerve cells and the nerve pathways that connect them comprise the cerebellar cortex. Together, these regions are responsible for the processes of conscious thought, perception, emotion and memory as well as advanced motor function.
Identifier: GO:0021696
Parent terms: is a anatomical structure morphogenesis; part of cerebellum morphogenesis; part of cerebellar cortex development
Child terms with annotated genes: cerebellar granular layer morphogenesis (5); cerebellar molecular layer morphogenesis (2); cerebellar Purkinje cell layer morphogenesis (6); cerebellar cortex formation (8); cerebellar cortex structural organization (2)
Aspect: biological process
Evidence codes: IBA biological aspect of ancestor; IEA electronic annotation

Genes annotated directly (2):
- TUBA4A (tubulin alpha 4a): involved in, IEA
- TRNP1 (TMF1 regulated nuclear protein 1): involved in, IBA; IEA

Further genes annotated to more specific terms (11):
ZNF365 DLL1 PROX1 FOXP2 WHRN GRID2 CBLN1 FAIM2 OPHN1 KIF14 COQ8B
